Organism: Homo sapiens
Source: Harmonizome dataset GO Cellular Component Annotations 2015
Set type: cellular component

Genes (21):
NDUFC2-KCTD14, COX7A1, COX7B2, UQCRC1, COX15, COX7A2, MT-ND6, NNT, COX7B, CYC1, CYCS, HIGD2A, NDUFA13, SURF1, HIGD1A, UQCR11, COX7A2L, UQCRH, OXA1L, UQCRB, UQCRQ

Set: respiratory chain
The protein complexes that form the electron transport system (the respiratory chain), associated with a cell membrane, usually the plasma membrane (in prokaryotes) or the inner mitochondrial membrane (on eukaryotes). The respiratory chain complexes transfer electrons from an electron donor to an electron acceptor and are associated with a proton pump to create a transmembrane electrochemical gradient. (Gene Ontology, GO_0070469)
Link: http://amigo.geneontology.org/amigo/term/GO:0070469
